# axial blood vessel

Organism: Danio rerio
Source: Alliance of Genome Resources curated wild-type expression
Aspect: zebrafish anatomy
Further genes annotated only to more specific terms: 324

Blood vessel that runs along the rostral-caudal axis of the fish.

Genes expressed here (18):
- sulf1 (sulfatase 1): (Pharyngula:Prim-5, RNA in situ) PMID:23959107; (Segmentation:14-19 somites, RNA in situ) PMID:20981828; 2 more
- sh3gl3b (SH3-domain GRB2-like 3b): (Pharyngula:Prim-25, RNA in situ) PMID:23539215
- itgb1b (integrin subunit beta 1b): (Pharyngula:Prim-5, RNA in situ) PMID:26310270
- jak2a (Janus kinase 2a): (Pharyngula:Prim-25, RNA in situ) PMID:10515866
- sh3kbp1 (SH3-domain kinase binding protein 1): (Pharyngula:Prim-25, RNA in situ) PMID:23539215
- tie1 (tyrosine kinase with immunoglobulin-like and EGF-like domains 1): (Pharyngula:Prim-5, RNA in situ) PMID:19880500
- xgb (x globin): (Hatching:Long-pec, RNA in situ) PMID:27407144
- tln1 (talin 1): (Pharyngula:Prim-5, RNA in situ) PMID:26310270; (Larval:Protruding-mouth, RNA in situ) PMID:26310270
- etsrp (ETS1-related protein): (Hatching:Long-pec, RNA in situ) PMID:33256983
- lnc.tie1 (lnc RNA tyrosine kinase with immunoglobulin-like and EGF-like domains 1, antisense): (Pharyngula:Prim-5, RNA in situ) PMID:19880500
- kdrl (kinase insert domain receptor like): (Hatching:Long-pec, RNA in situ) PMID:33256983
- pax9 (paired box 9): (Larval:Protruding-mouth, RNA in situ) PMID:33256983; (Hatching:Long-pec, RNA in situ) PMID:33256983
- sox18 (SRY-box transcription factor 18): (Pharyngula:Prim-5, RNA in situ) PMID:21730073
- dab2 (DAB adaptor protein 2): (Pharyngula:Prim-15, RNA in situ) PMID:29037991
- efnb2a (ephrin B2a): (Pharyngula:Prim-5, RNA in situ) PMID:29037991
- hey2 (hes related family bHLH transcription factor with YRPW motif 2): (Pharyngula:Prim-5, RNA in situ) PMID:29037991
- nr2f1a (nuclear receptor subfamily 2, group F, member 1a): (Segmentation:14-19 somites, RNA in situ) PMID:25157918
- sox11b (SRY-box transcription factor 11b): (Pharyngula:Prim-5, RNA in situ) PMID:23456338

Identifier: ZFA:0005295
Parent terms: is a axial vasculature
Child terms with annotated genes: caudal artery (18); dorsal aorta (285); caudal vein (6); posterior cardinal vein (160)
